Ep300 (E1A binding protein p300)
Mus musculus, ChIP-Atlas target genes

Method: ChIP-seq peaks within 1 kb of the transcription start site, averaged over public experiments; at most 1,000 genes are listed

Genes ranked by mean peak score (1000):
Babam2, Rbks, Sde2, Cltc, Sspn, Stat3, Asmt, Dhrs9, Spty2d1, Crem, Isy1, Spag9, Hjurp, A730008H23Rik, H4c3, Lilrb4b, Tnfaip3, Ilf3, Lilrb4a, Oasl1, Sbno2, Blcap, Dynlt2a2, Dynlt2a3, Lpxn,
Kbtbd7, Zfp91, Vars1, D17H6S56E-5, Tcte3, Mtf2, H4c14, D16Ertd472e, Ermardl1, Ermardl2, Srebf2, Gbp7, Srxn1, Txnip, Pilrb1, Fam110a, Birc3, Ddit3, Amz2, Nme1, Calm3, Rbm39, H3c1, H4c1, Ermard,
Rpl27, BC003965, Rapgef6, Oga, Polr2a, Atg16l1, Arih2, Rpl21, Unk, Cox18, Hspa9, Furin, Nsun6, Eapp, Rara, Ddx20, Stk40, S100a3, Ralgds, Emp1, Atp6v0a1, Rhoq, Pnrc1, Snrpc, Paxip1,
Ap1g1, Il18rap, Ctla2b, Ublcp1, Tmem229b, Nlrp3, Polr2e, Nfkbia, Denr, Bcl6, Adnp, Nup54, Malt1, Zfat, Picalm, Ankrd37, Nfe2, Rpl22, Noct, Eif5a, Cdt1, Polg, Ube2b, Prr5l, AI467606,
Dclre1c, Fbxo15, Runx1, Slc3a2, Or10aa1, Odad1, Pdap1, Bhlhe40, Myl6b, Tomt, Tomm20, Bud31, Brpf1, Bcl2a1b, Arl5b, Ccl3, Prkag1, H4c9, Fblim1, Psmd3, Lamtor1, Kmt2a, Gid8, Amdhd2, Msh6,
Htra2, H4c4, Smim14, Med7, Ist1, Lims1, Rabgef1, Tex14, Ifnar1, Slc35b1, Gpn3, Fam216a, Eif4a1, Irf2, Sirt6, Psmb2, Ankrd24, Spg11, Rheb, Kifc1, Spi1, Arid5a, Slc39a13, Diaph1, Lsm4,
Cdipt, Trib1, Lpp, Cdiptos, Bcl2a1d, U2surp, Il16, Kri1, Usp36, Dido1, Pomp, Hspa4, Bbs12, Dguok, Zfp335, Ifi204, Irf9, Zbtb21, Sfi1, Ptcd2, Riok2, Arsg, Arhgap30, Mrps27, Susd6,
Kdm3a, A130010J15Rik, Myl12a, Uap1, Zbp1, Mtmr14, Zbtb40, Mrpl52, Wdr36, Ksr1, Srd5a1, Nsun2, Fhit, Chmp4b, Hmg20a, Vamp4, Rps12, Cfap126, Gbp3, Peak1, Supv3l1, Gnb2, Tes, Sh2b3, Nol8,
Cenpp, H4c18, Tbck, Aimp1, Isca1, Akt2, Man1b1, Naa35, Dgat1, Faf1, Mettl25, Ccdc59, Ptpn22, H4c8, Tgif1, Uspl1, Maz, Pip5k1c, Pold3, Ehd1, Rps3a1, Zfp317, Nedd9, Tjp2, Yars1,
S100pbp, Hspe1, Hspd1, Slc17a5, Gtf3c6, Pabir1, Lamp1, Sphk2, Hmgcs1, Kifc5b, Elmo2, Dhx8, Hspa4l, Polg2, Ube2f, Iqch, Aagab, Nfkbiz, Flot1, Shisa5, Ppp1r15b, Ppp2ca, Orc5, Nuf2, Phrf1,
Nopchap1, Epn1, Ctla2a, Tinf2, Cdk12, Sh3gl1, Nt5dc3, Cish, Nfat5, Cnpy3, Ilrun, Ly6a, Rffl, H1f8, Atp5f1d, Rhbdd3, Ewsr1, Mideas, Leng8, Cdk4, Atxn2l, Mob4, Stat1, Slc15a3, Prpf40a,
Arl6ip6, Ddx54, Cetn4, Setx, Zswim4, Ipo5, Irag2, Oser1, Rita1, Arl8b, Ranbp2, Gcc1, Nup85, Nfkbie, H4f16, Insig1, Iscu, Ccdc107, Zfp655, Slbp, Gosr2, Rrp1, Tmem167b, Vps29, Rad9b,
Cenpu, Mapk14, Atp5pb, Arih1, Csnk1g2, Ascc3, Ift46, Dnmt1, Polr3f, Dzank1, Rpl18, Gipc1, Wdfy2, Rdm1, Dohh, Bag6, Tmem39a, H3f3b, Sfswap, Sgms2, Acot7, Ubxn1, Ppp1r16b, Cst3, Spp1,
Atg101, Wdr77, Skil, Mib2, Xpnpep3, St13, Birc2, Pik3r3, Dock10, Fam53c, Psmd12, Pcna, Plek, Stx6, Taf15, Rhog, Rbm25, Opa3, Trap1, Sh3glb1, Clec12a, Tut1, Polr1has, Polr1h, Calm1,
Phf14, Mrpl45, Mrpl44, Lnpep, Lin54, Sec14l1, Ubb, Selenow, Dcp1a, Tm9sf1, Cast, Evi2a, Evi2, Lrif1, Elmod2, Cep120, Rpl26, Fus, Prepl, Camkmt, Rbm14, Gm21992, Flcn, Eftud2, Dnaaf19,
Mapk6, Uchl5, Ro60, Zranb2, Slc16a6, Exosc5, Bckdha, Clec2d, Golga7, Btbd19, Ppp1r11, Tcf3, Ahcyl2, Dixdc1, Pgghg, Stambpl1, Timm22, Ubald2, Skp1, Brd2, Mt1, Trmo, Tut7, H4c11, Armc8,
Hinfp, Smim3, Nudt9, Rpl10a, Apobec3, Arf4, Ccnl1, Taf9, Rad17, Ak6, Cdk11b, Cct8, Gpbp1, Ptpn2, Rchy1, Mcl1, Gmfb, Selenok, Vdac2, Por, Hadhb, Hadha, Utp3, Asah1, Rela,
Fnip1, H2ac19, H2ac18, Xtbd1, Qtman, Mia2, Aaas, Nlrp1b, Srp19, Dock2, Cndp2, Rmnd1, Dcph1, Aacs, Rgs1, Sun1, Jmjd1c, Cst7, Nup153, Zfp661, Rpl3, Odc1, Gpd2, Vta1, Hnrnpf,
Coxfa4, Tlcd1, Rbpj, Laptm5, Ccnt1, Vps4b, Samsn1, Ranbp1, Ddx39b, Bcl2a1a, Zfp719, Lrpprc, Tfrc, Trmt2a, Pithd1, Tmem33, Dhx16, Pip4p1, Uba2, Ap5s1, Ino80, Rpl9, Lias, Etv6, Ier2,
Tigd5, Eef1d, Cnot10, Chid1, Irf1, Ube2d3, Soat2, Ppm1l, Pafah1b2, Ssbp1, Klhdc2, Ctse, Rab6a, Cyp51, Dusp6, Zmym6, Rel, Cactin, Wdr27, 1600012H06Rik, Pou2af1, Gstcd, Ube2q1, Lactb2, Ogt,
Gclm, Gorasp2, Ube2i, Gpx1, Stam, Rraga, Tpp2, Dnajb9, Btbd8, Tbl1xr1, Pde12, Sult2b1, Nolc1, Tob2, Fyco1, Raly, Med4, Skap2, Rif1, Bzw1, Ptp4a2, Eif1, Ly96, Snx18, Adrm1,
H4c12, Caprin1, Tada3, Arpc4, Ppp4r3b, Tnfsf14, M6pr, Mlst8, Cnot6, Vps18, Atr, 1700065D16Rik, Prr14l, Ap4e1, Fbxo11, Jund, Ywhag, Dnaaf10, Ubr4, Abhd11, Nat9, Uckl1, Srd5a3, Nat10, Klf10,
Frat2, Ints12, Rgcc, Dclk1, Arl6ip1, Rptor, Sec61a1, Mdc1, Cox7a2, Psmd5, Harbi1, Nfkb1, Atg13, Smc3, Gpr132, Csrnp1, Sugct, Crebzf, Rps29, Palb2, Dctn5, Ferry3, Nop58, Tank, Tatdn2,
Gabpb2, Irgq, Hilpda, Cd164, Txnl4b, Dhx38, Mrps5, Rad51ap1, Eif2s1, Atp6v1d, Stk38l, Thrap3, Gm4925, Arl1, Cnot4, Atp5mc2, Cic, Dnajb12, Mrpl39, Snrnp35, Ostc, Dennd4b, Pno1, Lsg1, Atg10,
Synj2, Nr4a1, Vrk1, Gtpbp4, Dctn4, Vps26c, Upf2, Ndufs7, Sart3, Mrpl11, Sik3, Rmc1, Washc1, Prkrip1, Slc33a1, Tmem260, Pafah2, Cenpa, Prkdc, Mcm4, Arhgap19, Fbxw7, Gtf2f1, Thumpd3, Ptp4a1,
Mat2a, AW549877, Ube2j2, Mrps23, Sfr1, Txlnb, Slfn2, Xrn1, Slc7a1, Cln3, Msra, Upp1, Mapkapk5, Tpt1, Tnrc6b, Med23, Aftph, Hsp90ab1, Ubald1, Slc29a1, Zfp219, Pcnp, Arhgap11a, Atf4, Mtres1,
Actr3, Uros, Smndc1, Dpysl2, Pim3, Sod2, Ubxn4, Arhgef3, Parp11, Supt4a, Vps33a, Camk2d, Mbtd1, Wasl, Mis18a, Plscr2, Get4, Erbin, Nktr, Egr2, Inpp5a, H4c17, Rab33b, Napa, Rps20,
2410002F23Rik, Cinp, Cd1d1, Galk2, Hdac2, Akap11, Rcan1, Tecpr2, Nfyc, Cox7a2l, Hexim2, Mrpl30, Mitd1, Washc2, Rer1, Morn1, Ngdn, Kcnn4, Poldip3, Sec61b, Alg2, Lyrm4, Fars2, Hibch, Etfrf1,
Nek8, Atg16l2, Slc35e2, Klhl20, Ifrd1, P4ha1, Ppfibp2, Mrps7, Gga3, Dnai7, Nbn, Ubap1, Tmem41b, Apobr, Rps27a, Clhc1, Trim12a, Rnf187, Mrpl1, Krr1, Ssh2, Vps28, Vti1b, Prdm10, Zfpl1,
Cdca5, Nabp1, Cops2, Dctn1, Hps5, Gtf2h1, Rps19, Tspan4, Nsun4, Eif5, Cdca7, Dhrs11, Echdc3, Grcc10, Nop14, Grk4, Eed, Cacybp, Rpl5, Garin5a, Emc10, Ldlrad4, Plekha4, Fam149b, Ecd,
Yipf2, Timm29, Pgam1, Junb, Ccr1, Phf11b, Ttc14, Rpl35a, Iqcg, Rps7, Nsmce1, Hspa8, Esyt2, Chordc1, Opa1, Ufl1, Ikzf5, Acadsb, Cmss1, Zc3h10, Itpkb, Gorab, Foxj3, Frg1, Olr1,
Setd1a, Arl14ep, Ahi1, BC005537, Zyx, Dync1li2, Mff, Slc39a4, Cd28, Sass6, Eif4e, Kctd5, Atp2b1, Madd, Hmga1, Zkscan6, Tssc4, Ap5z1, Tbc1d15, Fcrlb, Zfp869, Dot1l, Txnrd1, Taco1, Psma6,
Tsc1, Zfp1, Hnrnpa2b1, Usp39, Riok1, Hsp90aa1, Ercc6l2, Gtf2b, Cd2bp2, Cage1, Ndufv1, Pcyt1a, Gnai3, Gas2, Zfp513, Zfp384, Lrp8, Zfp473, Vrk3, Afmid, Stoml2, Frat1, Adprs, Yju2, Gvin1,
Gvin2, Pde4b, Lmna, Milr1, Get1, Ubac2, Shoc2, Bbip1, Fitm2, Ncapg2, Calm2, Uqcrq, Capg, Rpia, Ppp1r15a, Lekr1, Orc4, Mbd5, Pgap2, Hbp1, Epg5, Chd9, Styxl1, Mdh2, Yif1b,
Gadd45b, Slc25a51, Fbxl3, Kbtbd3, Selenof, Hs2st1, Hpn, Exosc4, Rpl38, Ticam1, Eya2, Septin11, H3c6, Dph6, Atp6v0d1, Zfp62, Xpo1, Clec4a1, Taf6, Cnpy4, Atosa, Cbx3, Aasdhppt, Nup98, Kcnab2,
Slc35a1, Telo2, Plscr1, Parp2, Cyth1, H2bc4, H2ac6, Atrnl1, Ptgr2, Stx4a, Prkab1, Pknox1, Wdr70, Frg2f1, Rpe, Fem1b, Zfp386, Sf3b2, Elp5, Fas, Ddx5, Bcat1, Cpsf1, Il6ra, Dnajb4,
Ctdnep1, Cipc, Ly9, Tagap, Atf7, Cela1, Cep95, Adk, Osbpl9, Pde8a, Nek4, Hpgds, Atp8b4, Pik3ca, Utp18, Usp48, Pdss1, Ccni, Gpr18, Mef2a, H3c14, C5ar2, Limd2, Ccm2, Arpc2,
Gtf2h3, Eif2b1, Srsf1, Med14, Vps11, Scrib, Psip1, Seh1l, Myo10, Lbh, Tnfaip8, Ptk2, Polr3b, 2010109A12Rik, Dut, Hmga1b, Fam227b, Dtwd1, Kif3b, Rbm17, Plekhf2, Mknk2, Nampt, Ippk, Tti2,
Casp8ap2, Tbrg1, Tspyl1, Zfand3, Med6, Rps23, Hps6, Wdr45b, Eif4a3, Ppan, Tfpt, Prpf31, Gas2l3, Idh1, Arpc3, Atf6, Cd1d2, Asxl1, Angptl4, Abhd16a, Kmt2c, Ndel1, Surf6, Tox4, Rab2b,
Socs1, Dynlt2b, Zfp948, Ppp1r37, Lrr1, Fhip1b, Srsf7, Psmd1, Sirpa, Sypl1, Gtf3c4, Ddx31, Ssbp2, Rmnd5a, Mpp4, Serpina3g, Mtmr6, Tnfaip1, Ift20, Slc17a8, Phf5a, Aco2, Dnajc16, Zfp408, Rmi1
